Disease: Color Blindness, Blue
Species: Homo sapiens
Database: DisGeNET, all sources
UMLS: C0155017
Class: Disease or Syndrome

Score 0.3 or more (6):
OPN1SW, CNGA3, GNAT2, PDE6H, ATF6, CNGB3

Score 0.1 to 0.3 (4):
OPA1 NR2E3 DNM1L OPA3

Score below 0.1, mostly text-mined (15):
- PON1 (paraoxonase 1)
- ARNT (aryl hydrocarbon receptor nuclear translocator)
- BAD (BCL2 associated agonist of cell death)
- CASP9 (caspase 9)
- CRP (C-reactive protein)
- ELF3 (E74 like ETS transcription factor 3)
- ERG (ETS transcription factor ERG)
- FMO1 (flavin containing dimethylaniline monoxygenase 1)
- GSTT1 (glutathione S-transferase theta 1)
- MTRR (5-methyltetrahydrofolate-homocysteine methyltransferase reductase)
- SDHC (succinate dehydrogenase complex subunit C)
- SDHD (succinate dehydrogenase complex subunit D)
- TDRD9 (tudor domain containing 9)
- HYLS1 (HYLS1 centriolar and ciliogenesis associated)
- RN7SL263P (RNA, 7SL, cytoplasmic 263, pseudogene)
